23S rRNA pseudouridine(2457) synthase activity
Pseudomonas aeruginosa PAO1, Gene Ontology annotations

Catalysis of the reaction: uridine(2457) in 23S rRNA = pseudouridine(2457) in 23S rRNA.

Identifier: GO:0160137
Parent terms: is a rRNA pseudouridine synthase activity
Aspect: molecular function
Evidence codes: IEA electronic annotation

Genes annotated directly (1):
- PA3968 (pseudouridine synthase): enables, IEA
